# DNA recombination

Organism: Nakaseomyces glabratus CBS 138
Source: Gene Ontology annotations
Aspect: biological process
Evidence codes: IEA electronic annotation

Any process in which a new genotype is formed by reassortment of genes resulting in gene combinations different from those that were present in the parents. In eukaryotes genetic recombination can occur by chromosome assortment, intrachromosomal recombination, or nonreciprocal interchromosomal recombination. Interchromosomal recombination occurs by crossing over. In bacteria it may occur by genetic transformation, conjugation, transduction, or F-duction.

Genes annotated directly: acts upstream of or within, IEA (11):
CAGL0C00341g, CAGL0D00902g, CAGL0G07381g, CAGL0H00759g, CAGL0I04224g, CAGL0J08822g, CAGL0L00407g, CAGL0M03993g, LIG4, RFA1, YKU80

Further genes annotated to more specific terms (27):
CAGL0A03256g CAGL0C02783g CAGL0M10373g RED1 CAGL0J09526g CAGL0M01958g CAGL0H07535g CAGL0G06666g CAGL0L03454g CAGL0J06424g CAGL0D02244g CAGL0L04290g CAGL0M03267g CAGL0K06941g Cgai3 RAD50 CAGL0J01980g CAGL0I05544g CAGL0F01155g CBF3D TOP2 CAGL0M11220g DMC1 CAGL0L00363g CAGL0J08250g
MSH2 CAGL0E00473g

Identifier: GO:0006310
Parent terms: is a DNA metabolic process
Child terms with annotated genes: recombinational repair (13); DNA strand displacement (1); mitotic recombination (8); intron homing (1); homologous recombination (20); DNA strand invasion (2)
